MHC class II protein binding, via antigen binding groove
Rattus norvegicus, Gene Ontology annotations

Binding to the antigen binding groove of major histocompatibility complex class II molecules.

Identifier: GO:0042658
Synonyms: major histocompatibility complex class II protein binding, via antigen binding groove
Parent terms: is a MHC class II protein binding; part of MHC class II protein complex binding
Aspect: molecular function
Evidence codes: ISO sequence orthology

Genes annotated directly (1):
- Cd74 (CD74 molecule): enables, ISO
